Organism: Mus musculus
Source: miEAA, GO Annotations indirect mature

microRNAs (77):
mmu-miR-105, mmu-miR-1187, mmu-miR-1198-5p, mmu-miR-124-3p, mmu-miR-136-5p, mmu-miR-141-3p, mmu-miR-149-5p, mmu-miR-150-5p, mmu-miR-15a-5p, mmu-miR-181a-5p, mmu-miR-184-3p, mmu-miR-1943-5p, mmu-miR-1971, mmu-miR-1981-5p, mmu-miR-19b-3p, mmu-miR-1b-5p, mmu-miR-200a-3p, mmu-miR-200b-3p, mmu-miR-204-5p, mmu-miR-211-5p, mmu-miR-26a-5p, mmu-miR-290a-5p, mmu-miR-291a-3p, mmu-miR-292a-5p, mmu-miR-294-3p,
mmu-miR-295-3p, mmu-miR-297a-5p, mmu-miR-297b-3p, mmu-miR-301b-3p, mmu-miR-302a-3p, mmu-miR-302b-3p, mmu-miR-302d-3p, mmu-miR-3087-3p, mmu-miR-30e-5p, mmu-miR-3110-5p, mmu-miR-324-3p, mmu-miR-342-3p, mmu-miR-344d-3p, mmu-miR-344e-3p, mmu-miR-3473b, mmu-miR-34b-5p, mmu-miR-362-5p, mmu-miR-377-3p, mmu-miR-381-3p, mmu-miR-410-3p, mmu-miR-425-5p, mmu-miR-466a-3p, mmu-miR-466a-5p, mmu-miR-466b-3p, mmu-miR-466c-3p,
mmu-miR-466d-3p, mmu-miR-466d-5p, mmu-miR-466e-3p, mmu-miR-466e-5p, mmu-miR-466i-5p, mmu-miR-466k, mmu-miR-466l-3p, mmu-miR-466l-5p, mmu-miR-466m-3p, mmu-miR-466n-5p, mmu-miR-466o-3p, mmu-miR-466p-3p, mmu-miR-466p-5p, mmu-miR-467g, mmu-miR-511-3p, mmu-miR-5125, mmu-miR-5127, mmu-miR-539-3p, mmu-miR-541-5p, mmu-miR-669f-3p, mmu-miR-741-3p, mmu-miR-758-3p, mmu-miR-762, mmu-miR-7b-5p, mmu-miR-879-5p,
mmu-miR-883a-5p, mmu-miR-9-5p

microRNA set: vesicle transport along microtubule (GO:0047496)
